# RP11-524F11.1

Organism: Homo sapiens
Source: miEAA, NPInter mature

microRNAs (4):
- hsa-miR-143-3p
- hsa-miR-4770
- hsa-miR-6088
- hsa-miR-665
